Relations of Homo sapiens DUOX2 in MSigDB transcription factor motif sets, through Pathway Commons

DUOX2 has its expression controlled by ITGAL; VDR.